HP_ABNORMAL_INNER_EAR_NERVE_MORPHOLOGY
Homo sapiens, MSigDB 2026.2.Hs, Human Phenotype Ontology

Abnormal inner ear nerve morphology

Exact source: HP:0011391

Members (5):
AHDC1, AIFM1, DHRSX, GREB1L, USP48
